regulation of membrane lipid distribution
Caenorhabditis elegans, Gene Ontology annotations

Any process that modulates the proportions or spatial arrangement of lipids in a cellular membrane.

Identifier: GO:0097035
Parent terms: is a membrane organization; is a regulation of biological quality
Child terms with annotated genes: lipid translocation (25); regulation of phospholipid translocation (1); regulation of plasma membrane sterol distribution (1)
Aspect: biological process
Evidence codes: IBA biological aspect of ancestor; IMP mutant phenotype

Genes annotated directly (1):
- fld-1 (TLC domain-containing protein fld-1): involved in, IMP PMID:30509349; IBA

Genes annotated directly: involved in, IBA (4):
F41H10.5, K12H6.6, M02B1.3, Y48G8AL.13

Further genes annotated to more specific terms (27):
- arv-1 (Protein ARV)
- atg-9 (Autophagy-related protein 9)
- cdc-50.B (Cell cycle control protein 50A)
- ced-8 (Cell death abnormality protein 8)
- chat-1 (CDC50 family protein chat-1)
- epg-3 (Ectopic P granules protein 3;Transmembrane protein 49)
- pitp-1 (DDHD domain-containing protein)
- rfth-1 (Man(5)GlcNAc(2)-PP-dolichol translocation protein RFT1)
- scrm-1 (Phospholipid scramblase)
- scrm-2 (Phospholipid scramblase)
- scrm-3 (Phospholipid scramblase)
- scrm-4 (Phospholipid scramblase)
- scrm-5 (Phospholipid scramblase)
- scrm-6 (Phospholipid scramblase)
- scrm-7 (Phospholipid scramblase)
- scrm-8 (Phospholipid scramblase)
- T19A6.1 (PQ-loop repeat-containing protein 1)
- tat-1 (Phospholipid-transporting ATPase tat-1)
- tat-2 (Phospholipid-transporting ATPase)
- tat-3 (Phospholipid-transporting ATPase)
- tat-4 (Phospholipid-transporting ATPase)
- tat-5 (Phospholipid-transporting ATPase;putative phospholipid-transporting ATPase tat-5)
- tat-6 (Phospholipid-transporting ATPase)
- W03G11.2 (uncharacterized protein)
- wah-1 (Pyr_redox_2 domain-containing protein)
- Y54F10AR.1 (Phosphatidylinositol transfer protein N-terminal domain-containing protein)
- Y71G12B.17 (Phosphatidylinositol transfer protein N-terminal domain-containing protein)
